GO term: regulation of systemic arterial blood pressure mediated by a chemical signal
Species: Mus musculus
Database: Gene Ontology annotations
Description: The regulation of blood pressure mediated by biochemical signaling: hormonal, autocrine or paracrine.
Identifier: GO:0003044
Synonyms: blood pressure regulation mediated by a chemical signal
Parent terms: is a regulation of systemic arterial blood pressure
Child terms with annotated genes: regulation of systemic arterial blood pressure by hormone (50); regulation of systemic arterial blood pressure by norepinephrine-epinephrine (9); regulation of systemic arterial blood pressure by neurotransmitter (3)
Aspect: biological process
Evidence codes: IMP mutant phenotype

Genes annotated directly (1):
- Slc2a5 (solute carrier family 2 (facilitated glucose transporter), member 5): involved in, IMP PMID:19091748

Further genes annotated to more specific terms (61):
- Ace (angiotensin I converting enzyme)
- Ace2 (angiotensin converting enzyme 2)
- Ace3 (angiotensin I converting enzyme 3)
- Adra1a (adrenergic receptor, alpha 1a)
- Adra1b (adrenergic receptor, alpha 1b)
- Adra1d (adrenergic receptor, alpha 1d)
- Adrb1 (adrenergic receptor, beta 1)
- Adrb2 (adrenergic receptor, beta 2)
- Adrb3 (adrenergic receptor, beta 3)
- Agt (angiotensinogen)
- Agtr1a (angiotensin II receptor, type 1a)
- Agtr1b (angiotensin II receptor, type 1b)
- Agtr2 (angiotensin II receptor, type 2)
- Anpep (alanyl aminopeptidase, membrane)
- Atp6ap2 (ATPase, H+ transporting, lysosomal accessory protein 2)
- Avpr1a (arginine vasopressin receptor 1A)
- Avpr1b (arginine vasopressin receptor 1B)
- Cartpt (CART prepropeptide)
- Chrm3 (cholinergic receptor, muscarinic 3, cardiac)
- Comt (catechol-O-methyltransferase)
- Corin (corin, serine peptidase)
- Cpa3 (carboxypeptidase A3, mast cell)
- Cyba (cytochrome b-245, alpha polypeptide)
- Cyp11b2 (cytochrome P450, family 11, subfamily b, polypeptide 2)
- Cyp2j5 (cytochrome P450, family 2, subfamily j, polypeptide 5)
- Drd3 (dopamine receptor D3)
- Drd5 (dopamine receptor D5)
- Ece1 (endothelin converting enzyme 1)
- Edn1 (endothelin 1)
- Edn2 (endothelin 2)
- Edn3 (endothelin 3)
- Ednrb (endothelin receptor type B)
- Enpep (glutamyl aminopeptidase)
- G6pdx (glucose-6-phosphate dehydrogenase X-linked)
- Hsd11b2 (hydroxysteroid 11-beta dehydrogenase 2)
- Kcnn4 (potassium intermediate/small conductance calcium-activated channel, subfamily N, member 4)
- Klk1b26 (kallikrein 1-related petidase b26)
- Lvrn (laeverin)
- Mas1 (MAS1 proto-oncogene, G protein-coupled receptor)
- Mcpt4 (mast cell protease 4)
- Mme (membrane metallo endopeptidase)
- Mrgprd (MAS-related GPR, member D)
- Ndst2 (N-deacetylase/N-sulfotransferase (heparan glucosaminyl) 2)
- Nkx2-1 (NK2 homeobox 1)
- Nos3 (nitric oxide synthase 3, endothelial cell)
- Nox1 (NADPH oxidase 1)
- Nr3c2 (nuclear receptor subfamily 3, group C, member 2)
- Piezo2 (piezo-type mechanosensitive ion channel component 2)
- Prcp (prolylcarboxypeptidase (angiotensinase C))
- Prep (prolyl endopeptidase)
- Rasl10b (RAS-like, family 10, member B)
- Ren1 (renin 1 structural)
- Ren2 (renin 2 tandem duplication of Ren1)
- Rhoa (ras homolog family member A)
- Rps6ka2 (ribosomal protein S6 kinase A2)
- Rrad (Ras-related associated with diabetes)
- Serpinf2 (serine (or cysteine) peptidase inhibitor, clade F, member 2)
- Sod2 (superoxide dismutase 2, mitochondrial)
- Sucnr1 (succinate receptor 1)
- Tacr1 (tachykinin receptor 1)
- Tpm1 (tropomyosin 1, alpha)
